Set: Endocrine/nutritional and metabolic diseases IV ENDOCRIN NUTRIT
Species: Homo sapiens
Database: Enrichr library UK Biobank GWAS v1
Set type: genes mapped to variants associated with a trait
Resource: https://www.ukbiobank.ac.uk/tag/gwas/

Genes (17):
- HLA-A (major histocompatibility complex, class I, A)
- TNXB (tenascin XB)
- SIRPG (signal regulatory protein gamma)
- OR2J3 (olfactory receptor family 2 subfamily J member 3)
- FAM227B (family with sequence similarity 227 member B)
- GPX6 (glutathione peroxidase 6)
- HLA-DQB1 (major histocompatibility complex, class II, DQ beta 1)
- ZNF184 (zinc finger protein 184)
- CARMIL1 (capping protein regulator and myosin 1 linker 1)
- MICA (MHC class I polypeptide-related sequence A)
- H2BC11 (H2B clustered histone 11)
- C6orf15 (chromosome 6 open reading frame 15)
- TRIM31 (tripartite motif containing 31)
- HLA-DQA1 (major histocompatibility complex, class II, DQ alpha 1)
- PTPN2 (protein tyrosine phosphatase non-receptor type 2)
- SSBP2 (single stranded DNA binding protein 2)
- VWA7 (von Willebrand factor A domain containing 7)
